Phenotype: atrioventricular valve regurgitation
Species: Mus musculus
Database: Mouse Genome Informatics, Mammalian Phenotype annotations of single-gene genotypes
Description: the backward reflux of blood through the atrioventricular valve, due to insufficiency caused by disease, aging or congenital malformation
Identifier: MP:0006046
Synonyms: atrioventricular valve insufficiency; AV valve insufficiency; AV valve regurgitation; AVSD AV valvar regurgitation
Parent terms: is a cardiac valve regurgitation
Child terms with annotated genes: tricuspid valve regurgitation (2); mitral valve regurgitation (6)

Genes whose perturbation gives this phenotype (6):
- Cited2 (Cbp/p300-interacting transactivator, with Glu/Asp-rich carboxy-terminal domain, 2): Cited2<tm1Ycy>/Cited2<tm1Ycy> PMID:12149478
- Cplane1 (ciliogenesis and planar polarity effector 1): Cplane1<b2b012Clo>/Cplane1<b2b012Clo> PMID:25877302
- Epha3 (Eph receptor A3): Epha3<tm1Abn>/Epha3<tm1Abn> PMID:17046737
- Erbb3 (erb-b2 receptor tyrosine kinase 3): Erbb3<tm1Gne>/Erbb3<tm1Gne> PMID:9362461
- Gata4 (GATA binding protein 4): Gata4<tm1Wtp>/Gata4<tm1Wtp> PMID:15464586
- Hey2 (hairy/enhancer-of-split related with YRPW motif 2): Hey2<tm1Kkb>/Hey2<tm1Kkb> PMID:15297376

Further genes annotated to more specific terms (6):
- Arsb (arylsulfatase B)
- Ctsl (cathepsin L)
- Fbn1 (fibrillin 1)
- Idua (iduronidase, alpha-L)
- Klf3 (Kruppel-like transcription factor 3 (basic))
- Pcnt (pericentrin (kendrin))
